Organism: Homo sapiens
Source: DGIdb

Targets (8):
- CYP3A4 (cytochrome P450 family 3 subfamily A member 4): PharmGKB
- DRD2 (dopamine receptor D2): agonist; GuideToPharmacology
- DRD3 (dopamine receptor D3): agonist; GuideToPharmacology
- HRH1 (histamine receptor H1): agonist; GuideToPharmacology
- HTR1A (5-hydroxytryptamine receptor 1A): agonist; ChEMBL, GuideToPharmacology, TTD, TdgClinicalTrial
- HTR2A (5-hydroxytryptamine receptor 2A): PharmGKB
- HTR4 (5-hydroxytryptamine receptor 4): agonist; GuideToPharmacology
- SLC6A4 (solute carrier family 6 member 4): inhibitor; ChEMBL, GuideToPharmacology, PharmGKB, TTD

Compound: VILAZODONE HYDROCHLORIDE
